Pathway: vasopressin signaling pathway via receptor type 1
Species: Rattus norvegicus
Database: Rat Genome Database Pathway Ontology annotations
Description: Vasopressin signaling via receptor type 1 couples to Gq alpha subunit leading to stimulation of phospholipase C beta, subsequent generation of second messengers and increase in intracellular calcium resulting in vasoconstriction.
Identifier: PW:0000712
Parent terms: is a vasopressin signaling pathway
Evidence codes: ISO sequence orthology

Genes annotated directly (5):
- Gna11 (G protein subunit alpha 11): ISO PMID:14624682
- Gnaq (G protein subunit alpha q): ISO PMID:14624682
- Avp (arginine vasopressin): ISO PMID:14624682
- Avpr1b (arginine vasopressin receptor 1B): ISO PMID:14624682
- Avpr1a (arginine vasopressin receptor 1A): ISO PMID:14624682
